# positive regulation of T-helper 2 cell cytokine production

Organism: Macaca mulatta
Source: Gene Ontology annotations
Aspect: biological process
Evidence codes: IEA electronic annotation; ISS sequence or structural similarity

Any process that activates or increases the frequency, rate or extent of T-helper 2 cell cytokine production.

Genes annotated directly (1):
- NLRP3 (NLR family pyrin domain containing 3): involved in, ISS

Genes annotated directly: involved in, IEA (5):
CD81, DENND1B, IL4, PRKCZ, RSAD2

Identifier: GO:2000553
Synonyms: positive regulation of Th2 cell cytokine production
Parent terms: is a positive regulation of T cell cytokine production; is a positive regulation of type 2 immune response; is a regulation of T-helper 2 cell cytokine production
Regulates: positively regulates T-helper 2 cell cytokine production
